KYAT1 (Homo sapiens): relations recorded in curated interaction databases

KYAT1 interacts with APP (BioGRID) [PMID 21832049]; DGKQ (BioGRID) [PMID 22939629]; GRIN2C (IntAct) [PMID 32814053]; MBIP (IntAct/BioGRID) [PMID 28514442, 33961781]; NXF1 (BioGRID) [PMID 22658674]; PPP2R5A (BioGRID) [PMID 33961781]; PPP2R5B (BioGRID) [PMID 33961781]; PPP2R5D (BioGRID) [PMID 33961781]; PRKN (BioGRID) [PMID 35256949]; S100A7A (BioGRID) [PMID 33961781]; SCLY (BioGRID) [PMID 26344197]; SHMT2 (BioGRID) [PMID 22658674]; TRIM55 (BioGRID) [PMID 31391242]; TRIM63 (BioGRID) [PMID 31391242]; TRIM67 (BioGRID) [PMID 36215168]; TRIP13 (IntAct/BioGRID) [PMID 25416956]; VAC14 (IntAct/BioGRID) [PMID 25416956, 29892012]; YEATS2 (IntAct/BioGRID) [PMID 28514442, 33961781]; ZNF318 (IntAct/BioGRID) [PMID 28514442, 33961781]; ZZZ3 (IntAct/BioGRID) [PMID 28514442, 33961781].